cd30
Homo sapiens, Harmonizome dataset GeneRIF Biological Term Annotations

Set type: biological term
Association: gene-biological term associations from literature-supported statements describing functions of genes
Measurement: association by literature curation

Genes (29):
JUNB, IL15, TNFRSF8, IL6ST, STAT3, TRAF1, CXCR3, IFNG, TP53, CFLAR, TYK2, B3GAT1, FSCN1, TNFSF8, NPM1, IL6, ALK, FCER2, NFKB1, IL4, CCR3, IL2, TNFRSF4, IL6R, JUN,
CCL11, YY1, HGF, DPP4
